vesicle fusion to plasma membrane
Schizosaccharomyces pombe, Gene Ontology annotations

Fusion of the membrane of a vesicle with the plasma membrane, thereby releasing its contents into the extracellular space.

Identifier: GO:0099500
Parent terms: is a vesicle fusion; is a exocytic process
Aspect: biological process
Evidence codes: IBA biological aspect of ancestor; IMP mutant phenotype

Genes annotated directly (2):
- pob1 (Boi family protein): involved in, IBA
- spo3 (sporulation protein Spo3): involved in, IMP PMID:11739793
